Organism: Drosophila melanogaster
Source: Gene Ontology annotations
Aspect: molecular function
Evidence codes: IDA direct assay; ISS sequence or structural similarity

Genes annotated directly (3):
- Jheh2: enables, ISS
- Jheh1: enables, IDA
- Jheh3: enables, ISS

GO term: juvenile hormone epoxide hydrolase activity
Catalysis of the hydrolysis of the epoxide in a juvenile hormone to the corresponding diol.
Identifier: GO:0008096
Parent terms: is a epoxide hydrolase activity
